# modulation by host of RNA binding by virus (GO:1990968)

Organism: Homo sapiens
Source: miEAA, GO Annotations indirect mature

microRNAs (105):
hsa-miR-6081, hsa-miR-92a-3p, hsa-miR-193b-3p, hsa-miR-192-5p, hsa-miR-3143, hsa-miR-4456, hsa-miR-3192-3p, hsa-miR-4499, hsa-miR-4759, hsa-miR-6838-5p, hsa-miR-16-2-3p, hsa-miR-363-3p, hsa-miR-6764-3p, hsa-miR-215-5p, hsa-miR-497-5p, hsa-miR-589-3p, hsa-miR-548l, hsa-miR-2276-5p, hsa-miR-34a-5p, hsa-miR-219b-3p, hsa-miR-505-3p, hsa-miR-548c-3p, hsa-miR-3146, hsa-let-7b-5p, hsa-miR-5681b,
hsa-miR-4274, hsa-miR-195-5p, hsa-miR-32-5p, hsa-miR-219b-5p, hsa-miR-155-5p, hsa-miR-4668-3p, hsa-miR-675-3p, hsa-miR-4477b, hsa-miR-92b-3p, hsa-miR-920, hsa-miR-4453, hsa-miR-8080, hsa-miR-4803, hsa-miR-4299, hsa-miR-365b-3p, hsa-miR-4647, hsa-miR-548ag, hsa-miR-297, hsa-miR-548ai, hsa-miR-4538, hsa-miR-3149, hsa-miR-424-5p, hsa-miR-4662b, hsa-miR-4300, hsa-miR-16-5p,
hsa-miR-15a-5p, hsa-miR-5591-5p, hsa-miR-370-3p, hsa-miR-6726-5p, hsa-miR-548q, hsa-miR-6871-5p, hsa-miR-6893-3p, hsa-miR-17-5p, hsa-miR-6827-5p, hsa-miR-3934-3p, hsa-miR-96-3p, hsa-miR-365a-3p, hsa-miR-6824-3p, hsa-miR-6834-3p, hsa-miR-8078, hsa-miR-7157-5p, hsa-miR-877-5p, hsa-miR-149-5p, hsa-miR-4427, hsa-miR-484, hsa-miR-4696, hsa-miR-654-3p, hsa-miR-107, hsa-miR-7161-5p, hsa-miR-103a-3p,
hsa-miR-367-3p, hsa-miR-136-5p, hsa-miR-301a-3p, hsa-miR-505-5p, hsa-miR-1208, hsa-miR-6090, hsa-miR-4310, hsa-miR-3074-5p, hsa-miR-548u, hsa-miR-3151-3p, hsa-miR-7978, hsa-miR-219a-2-3p, hsa-miR-15b-5p, hsa-miR-570-5p, hsa-miR-6516-3p, hsa-miR-4678, hsa-miR-4426, hsa-miR-4680-3p, hsa-miR-93-3p, hsa-miR-767-3p, hsa-miR-26a-5p, hsa-miR-548ba, hsa-miR-383-3p, hsa-miR-26b-5p, hsa-miR-6816-3p,
hsa-miR-302c-5p, hsa-miR-3065-3p, hsa-miR-877-3p, hsa-miR-25-3p, hsa-miR-503-5p
